# Treacher Collins syndrome 2

Organism: Homo sapiens
Source: Rat Genome Database disease ontology annotations
Evidence codes: IAGP association of genotype and phenotype

A Treacher Collins syndrome that has material basis in heterozygous mutation in the POLR1D gene on chromosome 13q12.

Genes annotated directly (1):
- POLR1D (RNA polymerase I and III subunit D): IAGP from ClinVar; IAGP from OMIM; IAGP from ClinVar PMID:21131976; 2 more

Identifier: DOID:0080790
Synonyms: POLR1D-RELATED CONDITION; TCS2
Parent terms: is a autosomal recessive disease; is a Treacher Collins syndrome
